Gene set: NCIH2122 LUNG TenPx18
Species: Homo sapiens
Database: Enrichr library CCLE Proteomics 2020
Set type: proteins with high abundance in a cell line or tissue by mass spectrometry
Resource: https://portals.broadinstitute.org/ccle

Genes (356):
CEP20, RREB1, RGL3, MAP2K5, FKBP1A, SPRR3, ZNF282, ESRRA, FZD8, GLRX3, CCDC6, CRACR2A, NSUN5, TC2N, CARD6, GDPD3, TBCCD1, NFE2L2, ZC3H7A, ZNF701, METTL17, FRMD4B, HAGHL, BOLA2, ANOS1,
DIP2A, SRA1, IL1RN, TMEM92, IDH1, SSH3, LYRM9, NKIRAS2, SLC6A14, SSX1, SDCBP2, UBXN8, PELI3, ZKSCAN1, NBEAL2, ZFYVE21, TICAM1, SLC7A2, CRADD, ZNF358, TSPAN7, SLC25A37, SEMA3E, UBLCP1, BLVRB,
MINDY1, IL15RA, TCEANC2, RNASEH1, AP4M1, HHIPL2, CD36, TRIM25, AGAP1, TALDO1, SAA1, TRAPPC10, CXCL1, TSHZ1, AKR1B15, SDHD, ARIH1, CADM3, RASSF6, AOAH, NDUFAF8, NMRK1, TOPAZ1, PXK, SRPK1,
BACE2, SMAD2, KIAA0319, SFMBT2, THUMPD2, PTK2B, MANEAL, SSX2, SERPINA1, C1orf122, MAPK12, CLPP, RPSA, AKR1B10, HNMT, TBC1D30, FIS1, VWA5B2, WHAMM, RPS21, GPX2, ZNF227, GSTP1, IFRD2, ANKRD20A1,
PDE4D, CXCL8, C2CD3, CCDC112, COQ6, PDE3A, CYP4F3, HTRA2, PWWP2B, TRIM55, UBE2D4, COA6, ZNF121, TSEN2, CARNMT1, CCDC149, SLC7A11, VSIG10L, SPP1, GOLPH3L, MAPK9, MAFK, MRPS24, ATG101, EML2,
ALKBH4, MYCBP, TNS4, MRPS33, MUC5AC, FBH1, SH2D4A, GCLC, GAGE2A, OSBPL2, ZBTB25, ERN2, IQSEC1, ZBED6, LRRC57, FBXW4, SLIT3, CACNB2, ZNF511, HLCS, SACK1A, SCLY, BTAF1, CASP9, FAM221A,
MOCOS, SRXN1, ZC3H6, WDR53, KHNYN, RBAK, BCL3, PDCD6, FBXL4, ZFAND1, XRCC3, MDH2, MUC13, KICS2, VIPR1, LY96, NFKB2, FEM1B, DHX32, KANSL1L, RPLP0, DHRS9, SLC75A1, TEPSIN, EPG5,
COQ3, SPIRE2, GAS2L1, CDHR5, TRAPPC14, GSR, PITX1, DCAF10, IL1A, NUDT12, PSMB6, PAPOLG, NAMPT, PPP6R2, CYP24A1, ARHGAP22, STRN4, DYM, DPH6, SHC4, ZSCAN31, GGA3, PTPRE, NAA38, CNKSR1,
TMC7, KLF3, PDCD2, RFNG, YRDC, DDIT4, PGD, SORD, CARD14, LIMS2, ANAPC1, ELL3, EIF5A, ABHD17C, ZDHHC16, SH3BP2, PON1, ACBD4, TRIM65, HOXC12, SYTL1, BCDIN3D, TMPRSS11E, PUDP, RNF123,
COL22A1, ACP6, BPIFB1, UBE2G2, RTL1, UBE2K, MSTO1, MFF, KCNN3, MAP3K21, TBC1D22B, ATP2C2, FNDC1, TSPY10, MZT1, CBR3, MRPS34, EIPR1, ACE2, RLIG1, KCTD16, UBXN11, LTBP4, NOP10, POLL,
BCAT1, AARSD1, CEACAM6, S100P, NME1, PSMA6, IVD, TRAPPC8, PACS2, CLGN, PLP1, WNT7A, ZDHHC21, PAFAH2, UBE3A, CPLX2, LTAP1, MAFG, GRIA1, GRB14, RABGGTA, CALB2, HINT1, ANKZF1, ABCG1,
MAP3K10, ACBD6, DMBT1, DTD2, POLK, TPK1, BACH1, TRAF7, TXNDC17, LTA4H, GAK, TDP2, TANC2, FCHO1, TESC, USP3, UBE2R2, AGFG1, PPIF, AKR1C4, ATP5PF, TBC1D12, SCAPER, UGDH, PITPNM3,
CD83, IFT27, STN1, TASP1, CFTR, GPR108, LGALS3BP, NUDT6, NDUFAF5, NSUN2, AIRIM, TXN, PDGFA, PAPOLA, GLI1, TDG, TRMT10A, UXT, TRIM8, GLRX, STOML1, TRIB1, SGSM3, DGKQ, DNAJC17,
TMPRSS4, OVCA2, RPLP2, EPS8L3, SPIDR, FNTA, FZD4, NEDD8-MDP1, ANXA10, TSEN54, ACY1, MSANTD2, TNPO1, IBTK, TSPAN1, ANP32A, HDDC3, SHROOM4, ADAM8, AFG2B, CBR1, OLFML2B, TMC4, MAP2K1, TSG101,
ALS2, KLHL13, GBP6, SMIM12, FICD, RAB3IP
